Gene set: Infantile convulsions and choreoathetosis ORPHA:31709
Species: Homo sapiens
Database: Enrichr library Orphanet Augmented 2021
Set type: genes associated with a disease
Resource: http://www.orphadata.org/

Genes (102):
ABCG4, ABI2, ACTL6B, ADGRB2, APLP1, ARHGEF25, ARNT2, ASTN1, BRINP1, BRSK1, BRSK2, BSN, C11orf87, C14orf132, CACNA1B, CACNG7, CASKIN1, CDK5R2, CELF3, CELF5, CEND1, CHD5, CHN1, CLIP3, CLVS2,
CNTN2, CPT1C, CRMP1, DNM1, EFNB3, ELAVL3, ERC2, FAIM2, FBLL1, FMN2, GAP43, GDAP1L1, GPR173, GRIA2, HPCA, HRH3, INA, JPH3, KCNC1, KCNQ2, KCTD16, KIF1A, KIF3C, KIF5A, LINGO1,
LRRC4B, MAP1B, MAP2, MAP6, MAPK8IP1, MEIS3, NACAD, NCAN, NDRG4, NEFM, NFASC, NLGN2, NOVA1, NRXN2, NSG2, NYAP1, OPCML, PIANP, PNMA2, PRRT2, PSD2, PURG, REEP2, SCN2A, SCN8A,
SCRT1, SLC22A17, SLC8A2, SLITRK1, SNAP25, SNAP91, SNCB, SPTBN4, SRRM3, ST8SIA3, STMN2, STX1B, STXBP1, SULT4A1, SV2A, SYT1, TAGLN3, TCEAL7, TMEFF2, TMEM151B, TMEM178A, TMEM179, TMEM35A, TMEM59L, TTBK1,
UNC13A, ZDHHC22
